Organism: Mus musculus
Source: miEAA, miRTarBase mature

microRNAs (1):
mmu-miR-758-3p

microRNA set: Pdk3
